Organism: Homo sapiens
Source: miEAA, miRTarBase mature

microRNAs (43):
hsa-miR-1277-5p, hsa-miR-128-3p, hsa-miR-149-3p, hsa-miR-190a-3p, hsa-miR-204-5p, hsa-miR-211-5p, hsa-miR-215-3p, hsa-miR-216a-3p, hsa-miR-2467-3p, hsa-miR-2467-5p, hsa-miR-25-3p, hsa-miR-26b-5p, hsa-miR-3186-3p, hsa-miR-32-5p, hsa-miR-34a-5p, hsa-miR-3606-3p, hsa-miR-363-3p, hsa-miR-367-3p, hsa-miR-3681-3p, hsa-miR-377-3p, hsa-miR-410-3p, hsa-miR-4446-5p, hsa-miR-4635, hsa-miR-4728-5p, hsa-miR-4755-5p,
hsa-miR-5006-3p, hsa-miR-5011-5p, hsa-miR-513a-3p, hsa-miR-513c-3p, hsa-miR-526b-5p, hsa-miR-548c-3p, hsa-miR-5589-3p, hsa-miR-578, hsa-miR-623, hsa-miR-6773-3p, hsa-miR-6781-5p, hsa-miR-6785-5p, hsa-miR-6832-3p, hsa-miR-6883-5p, hsa-miR-7112-5p, hsa-miR-760, hsa-miR-92a-3p, hsa-miR-92b-3p

microRNA set: TPPP
